normal viability following cellular response to UV
Schizosaccharomyces pombe, PomBase single-locus phenotype annotations

A cell population phenotype in which a normal proportion of cells in the population remains viable after exposure to ultraviolet light.

Identifier: FYPO:0004662
Synonyms: normal cell population viability following cellular response to UV; normal viability following cellular response to ultraviolet light; normal viability following UV exposure
Parent terms: is a normal phenotype; is a cell population viability
Child terms with annotated genes: normal viability following cellular response to UV during mitotic S phase (2)

Genes whose perturbation gives this phenotype (5):
- cds1 (replication checkpoint kinase cds1): cds1::ura4 (disruption, Null, microscopy) PMID:7723827
- cut14 (condensin complex SMC subunit Smc2): cut14-208 (amino_acid_mutation, Not assayed or wild type, cell growth assay) PMID:12000964
- atf1 (Atf-CREB family transcription factor Atf1): atf1delta (deletion, cell growth assay) PMID:9154834
- rlp1 (RecA family ATPase Rlp1): rlp1delta (deletion, cell growth assay) PMID:15336631
- cut3 (condensin complex SMC subunit Smc4): cut3-477 (amino_acid_mutation, Not assayed or wild type, cell growth assay) PMID:12000964

Further genes annotated to more specific terms (2):
rev1, rev3
